Organism: Mus musculus
Source: miEAA, GO Annotations indirect mature

microRNAs (51):
mmu-miR-466p-5p, mmu-miR-297c-5p, mmu-miR-329-3p, mmu-miR-665-3p, mmu-miR-122-5p, mmu-miR-30e-5p, mmu-miR-466i-5p, mmu-miR-340-5p, mmu-miR-182-5p, mmu-miR-694, mmu-let-7b-5p, mmu-miR-466d-5p, mmu-miR-124-5p, mmu-miR-339-3p, mmu-miR-466i-3p, mmu-miR-125b-1-3p, mmu-miR-466l-5p, mmu-miR-541-5p, mmu-miR-425-5p, mmu-miR-17-5p, mmu-miR-384-5p, mmu-miR-466k, mmu-miR-297b-5p, mmu-miR-30d-5p, mmu-miR-149-5p,
mmu-miR-301b-3p, mmu-miR-297a-5p, mmu-miR-362-3p, mmu-miR-758-3p, mmu-miR-759, mmu-miR-543-3p, mmu-miR-3082-5p, mmu-miR-466e-5p, mmu-miR-1187, mmu-miR-140-5p, mmu-miR-222-3p, mmu-miR-540-3p, mmu-miR-190a-5p, mmu-miR-223-3p, mmu-miR-15a-5p, mmu-miR-30b-5p, mmu-miR-1894-5p, mmu-miR-9-5p, mmu-miR-1928, mmu-miR-466a-5p, mmu-miR-30c-5p, mmu-miR-221-3p, mmu-miR-24-3p, mmu-miR-466f-3p, mmu-miR-181a-5p,
mmu-miR-30a-5p

microRNA set: pharyngeal system development (GO:0060037)
